Gene set: Enteroendocrine Cell Differentiation (GO:0035883)
Species: Homo sapiens
Database: Enrichr library GO Biological Process 2026
Set type: genes annotated to a Gene Ontology biological process
Resource: http://www.geneontology.org/

Genes (9):
PAX6, PDX1, RFX6, INSM1, ARX, PERCC1, NEUROD1, PAX4, NEUROG3
